Myofibroblast, Esophagus
Homo sapiens, CellMarker 2.0

Cell Ontology: CL:0000186
Papers: Increased Production of LIGHT by T Cells in Eosinophilic Esophagitis Promotes Differentiation of Esophageal Fibroblasts Toward an Inflammatory Phenotype. Gastroenterology 2020 (PMID 32712105)
Tissue: Esophagus
Condition: normal

Marker genes (6):
- PLN (phospholamban): experiment (PMID 32712105)
- ACTA2 (actin alpha 2, smooth muscle): experiment (PMID 32712105)
- SERPINE1 (serpin family E member 1): experiment (PMID 32712105)
- TAGLN (transgelin): experiment (PMID 32712105)
- CCN2 (cellular communication network factor 2): reported as CTGF; experiment (PMID 32712105)
- COL1A1 (collagen type I alpha 1 chain): experiment (PMID 32712105)
